Organism: Homo sapiens
Source: Harmonizome dataset DISEASES Text-mining Gene-Disease Association Evidence Scores
Set type: disease
Association: gene-disease associations from automated text-mining of biomedical literature
Measurement: association by text-mining

Genes (8):
- DIO3 (iodothyronine deiodinase 3)
- LHX3 (LIM homeobox 3)
- TSHR (thyroid stimulating hormone receptor)
- TRH (thyrotropin releasing hormone)
- TXNRD2 (thioredoxin reductase 2)
- PROP1 (PROP paired-like homeobox 1)
- PAX8 (paired box 8)
- LCT (lactase)

Gene set: neonatal thyrotoxicosis
